GO term: gap junction channel activity involved in AV node cell-bundle of His cell electrical coupling
Species: Bos taurus
Database: Gene Ontology annotations
Description: A wide pore channel activity that enables a direct cytoplasmic connection from an AV node cell to a bundle of His cell. The gap junction passes electrical signals between the cells contributing to cardiac conduction.
Identifier: GO:0086077
Synonyms: gap junction channel activity involved in atrioventricular node cell-bundle of His cell electrical coupling
Parent terms: is a gap junction channel activity involved in cardiac conduction electrical coupling
Aspect: molecular function
Evidence codes: IEA electronic annotation

Genes annotated directly (2):
- GJA5 (gap junction protein alpha 5): enables, IEA
- GJC1 (gap junction protein gamma 1): enables, IEA
